Organism: Danio rerio
Source: Alliance of Genome Resources disease annotations
Evidence codes: IEA electronic annotation

Associated genes (2):
- nf1b (neurofibromin 1b): implicated via orthology, IEA based on NF1 (Hsa)
- nf1a (neurofibromin 1a): implicated via orthology, IEA based on NF1 (Hsa)

Disease: neurofibromatosis-Noonan syndrome
A RASopathy characterized by neurofibromatosis and manifestations of Noonan syndrome including short stature, ptosis, midface hypoplasia, webbed neck, learning disabilities, and muscle weakness that has material basis in heterozygous mutation in NF1 on chromosome 17q11.2.
Identifier: DOID:0111683
Synonyms: neurofibromatosis type 1-Noonan syndrome; neurofibromatosis with Noonan phenotype; NFNS
Parent terms: is a autosomal dominant disease; is a RASopathy; is a Noonan syndrome; is a neurofibromatosis
